# AZD1332

Organism: Homo sapiens
Source: Probes & Drugs

Targets (34):
- ACVR1 (activin A receptor type 1): biochemical pActivity 5.8
- ALK (ALK receptor tyrosine kinase): biochemical pActivity 6.9
- AURKA (aurora kinase A): biochemical pActivity 6.2
- BTK (Bruton tyrosine kinase): biochemical pActivity 6.0
- CAMK1D (calcium/calmodulin dependent protein kinase ID): biochemical pActivity 6.8
- CAMK2A (calcium/calmodulin dependent protein kinase II alpha): biochemical pActivity 6.5
- CDK5 (cyclin dependent kinase 5): biochemical pActivity 7.3
- CDK7 (cyclin dependent kinase 7): biochemical pActivity 6.5
- CDK9 (cyclin dependent kinase 9): biochemical pActivity 6.3
- CLK2 (CDC like kinase 2): biochemical pActivity 5.6
- CLK4 (CDC like kinase 4): biochemical pActivity 6.3
- CSNK1A1 (casein kinase 1 alpha 1): biochemical pActivity 6.0
- FGFR1 (fibroblast growth factor receptor 1): biochemical pActivity 7.6
- FLT1 (fms related receptor tyrosine kinase 1): biochemical pActivity 5.8
- FLT3 (fms related receptor tyrosine kinase 3): biochemical pActivity 6.5
- FYN (FYN proto-oncogene, Src family tyrosine kinase): biochemical pActivity 6.4
- IGF1R (insulin like growth factor 1 receptor): biochemical pActivity 5.9
- JAK2 (Janus kinase 2): biochemical pActivity 7.0
- JAK3 (Janus kinase 3): biochemical pActivity 5.7
- KDR (kinase insert domain receptor): biochemical pActivity 6.3
- LCK (LCK proto-oncogene, Src family tyrosine kinase): biochemical pActivity 6.4
- LRRK2 (leucine rich repeat kinase 2): biochemical pActivity 6.0
- LTK (leukocyte receptor tyrosine kinase): biochemical pActivity 7.5
- MST1R (macrophage stimulating 1 receptor): biochemical pActivity 6.7
- NTRK1 (neurotrophic receptor tyrosine kinase 1): inhibitor; biochemical pActivity 8.3
- NTRK2 (neurotrophic receptor tyrosine kinase 2): inhibitor; biochemical pActivity 8.3
- NTRK3 (neurotrophic receptor tyrosine kinase 3): inhibitor; biochemical pActivity 8.3
- PRKAA1 (protein kinase AMP-activated catalytic subunit alpha 1): biochemical pActivity 6.8
- PRKCQ (protein kinase C theta): biochemical pActivity 6.3
- PTK2 (protein tyrosine kinase 2): biochemical pActivity 7.5
- RET (ret proto-oncogene): biochemical pActivity 7.4
- ROCK1 (Rho associated coiled-coil containing protein kinase 1): biochemical pActivity 5.7
- TAOK1 (TAO kinase 1): biochemical pActivity 5.6
- TNK2 (tyrosine kinase non receptor 2): biochemical pActivity 7.6
